Gene list: LINC02383
Species: Homo sapiens
Database: Enrichr library lncHUB lncRNA Co-Expression
Set type: genes whose expression correlates most with the named gene across public RNA-seq samples
Resource: https://amp.pharm.mssm.edu/lnchub/

Genes (100):
- ABHD2 (abhydrolase domain containing 2, acylglycerol lipase)
- ACAD8 (acyl-CoA dehydrogenase family member 8)
- ADAMTSL1 (ADAMTS like 1)
- ADPRM (ADP-ribose/CDP-alcohol diphosphatase, manganese dependent)
- ANO7 (anoctamin 7)
- AUH (AU RNA binding methylglutaconyl-CoA hydratase)
- BAIAP2 (BAR/IMD domain containing adaptor protein 2)
- BBS4 (Bardet-Biedl syndrome 4)
- C1QTNF9 (C1q and TNF related 9)
- C1QTNF9B (C1q and TNF related 9B)
- CAMKK2 (calcium/calmodulin dependent protein kinase kinase 2)
- CCDC83 (coiled-coil domain containing 83)
- CFAP58 (cilia and flagella associated protein 58)
- CHRM1 (cholinergic receptor muscarinic 1)
- CHRNA2 (cholinergic receptor nicotinic alpha 2 subunit)
- CLEC4M (C-type lectin domain family 4 member M)
- CPLX3 (complexin 3)
- CYP11A1 (cytochrome P450 family 11 subfamily A member 1)
- DHRS7 (dehydrogenase/reductase 7)
- ENDOD1 (endonuclease domain containing 1)
- FAAH (fatty acid amide hydrolase)
- FAM3B (FAM3 metabolism regulating signaling molecule B)
- FGF5 (fibroblast growth factor 5)
- FYRD1 (FYRN and FYRC domains INO80 complex interactor 1)
- GLB1L3 (galactosidase beta 1 like 3)
- GNRHR (gonadotropin releasing hormone receptor)
- GPX5 (glutathione peroxidase 5)
- GRAMD1B (GRAM domain containing 1B)
- GSTA3 (glutathione S-transferase alpha 3)
- HCRTR2 (hypocretin receptor 2)
- HMG20B (high mobility group 20B)
- HOXB13 (homeobox B13)
- KLK15 (kallikrein related peptidase 15)
- KLK3 (kallikrein related peptidase 3)
- KLK4 (kallikrein related peptidase 4)
- L3MBTL3 (L3MBTL histone methyl-lysine binding protein 3)
- LENG9 (leukocyte receptor cluster member 9)
- LRRC26 (leucine rich repeat containing 26)
- MESP1 (mesoderm posterior bHLH transcription factor 1)
- MIPEP (mitochondrial intermediate peptidase)
- MMAB (metabolism of cobalamin associated B)
- MON1B (MON1 vesicular trafficking associated B)
- MRPL17 (mitochondrial ribosomal protein L17)
- NAAA (N-acylethanolamine acid amidase)
- NANS (N-acetylneuraminate synthase)
- NCAPD3 (non-SMC condensin II complex subunit D3)
- NKX3-1 (NK3 homeobox 1)
- NLRP8 (NLR family pyrin domain containing 8)
- NUDT8 (nudix hydrolase 8)
- OR2G6 (olfactory receptor family 2 subfamily G member 6)
- OR2T29 (olfactory receptor family 2 subfamily T member 29)
- OR2T5 (olfactory receptor family 2 subfamily T member 5)
- PAK1IP1 (PAK1 interacting protein 1)
- PAOX (polyamine oxidase)
- PDLIM5 (PDZ and LIM domain 5)
- PIGH (phosphatidylinositol glycan anchor biosynthesis class H)
- PNPLA7 (patatin like domain 7, lysophospholipase)
- POTEH (POTE ankyrin domain family member H)
- POTEM (POTE ankyrin domain family member M)
- PRAC1 (PRAC1 small nuclear protein)
- PRAC2 (PRAC2 small nuclear protein)
- PRDM9 (PR/SET domain 9)
- RABEP2 (rabaptin, RAB GTPase binding effector protein 2)
- RCAN3 (regulator of calcineurin 3)
- RFPL4A (ret finger protein like 4A)
- RFPL4AL1 (ret finger protein like 4A like 1)
- RNASE11 (ribonuclease A family member 11 (inactive))
- RPS4Y2 (ribosomal protein S4 Y-linked 2)
- RPS6KC1 (ribosomal protein S6 kinase C1)
- SCAND3 (SCAN domain containing 3)
- SERPINB6 (serpin family B member 6)
- SGSM3 (small G protein signaling modulator 3)
- SIM2 (SIM bHLH transcription factor 2)
- SLC2A12 (solute carrier family 2 member 12)
- SLC35F4 (solute carrier family 35 member F4)
- SLC38A11 (solute carrier family 38 member 11)
- SLC45A3 (solute carrier family 45 member 3)
- SPDEF (SAM pointed domain containing ETS transcription factor)
- STEAP1 (STEAP family member 1)
- STEAP1B (STEAP family member 1B)
- STEAP2 (STEAP2 metalloreductase)
- SYCE1L (synaptonemal complex central element protein 1 like)
- SYT7 (synaptotagmin 7)
- SYTL1 (synaptotagmin like 1)
- TAC1 (tachykinin precursor 1)
- TBPL1 (TATA-box binding protein like 1)
- TBX10 (T-box transcription factor 10)
- TMEM210 (transmembrane protein 210)
- TMPRSS2 (transmembrane serine protease 2)
- TRIM36 (tripartite motif containing 36)
- TRIM68 (tripartite motif containing 68)
- TRPM4 (transient receptor potential cation channel subfamily M member 4)
- TRPM8 (transient receptor potential cation channel subfamily M member 8)
- TRPV6 (transient receptor potential cation channel subfamily V member 6)
- TSPAN1 (tetraspanin 1)
- TUT7 (terminal uridylyl transferase 7)
- TXNRD2 (thioredoxin reductase 2)
- YIPF1 (Yip1 domain family member 1)
- ZC3H11D (zinc finger CCCH-type containing 11D)
- ZP1 (zona pellucida glycoprotein 1)
